# PRESYNAPTIC MEMBRANE

Organism: Homo sapiens
Source: Enrichr library COMPARTMENTS Curated 2025
Set type: proteins located in a subcellular compartment
Resource: https://compartments.jensenlab.org/Search

Genes (63):
ADAM23, ADGRL1, ATP2B1, ATP2B3, CADM3, CASK, CDH2, CNTNAP4, DRD2, EFNB1, EFNB2, EFNB3, ERC1, ERC2, GPER1, GRIK1, GRIK3, GRIK4, GRIK5, IGSF21, ITSN1, ITSN2, KCNA1, KCNC1, KCNC2,
KCNC3, KCNC4, KCTD12, KCTD16, LRFN1, LRFN3, NPTN, NRXN1, NRXN3, PCDH8, PDE2A, PI4K2A, PICALM, PICK1, PRRT2, RAB3GAP2, RIMS1, RIMS2, RIMS3, RIMS4, SLC1A2, SLC4A8, SLC5A7, SLC6A2, SLC6A3,
SNAP25, SNAP91, SNCAIP, STX11, STX19, STX1A, STX2, STX3, SYAP1, SYT12, UNC13A, UNC13B, UNC13C
